Organism: Canis lupus familiaris
Source: Gene Ontology annotations
Aspect: molecular function
Evidence codes: IEA electronic annotation

Genes annotated directly (2):
- PTGDR2: enables, IEA
- PTGFR: enables, IEA

GO term: prostaglandin F receptor activity
Combining with prostaglandin F (PGF (2-alpha)) to initiate a change in cell activity.
Identifier: GO:0004958
Synonyms: PGF(2-alpha) receptor activity
Parent terms: is a prostaglandin receptor activity
